# peripheral nervous system neuron development

Organism: Danio rerio
Source: Gene Ontology annotations
Aspect: biological process
Evidence codes: IMP mutant phenotype

The process whose specific outcome is the progression of a neuron whose cell body is located in the peripheral nervous system, from initial commitment of the cell to a neuronal fate, to the fully functional differentiated neuron.

Genes annotated directly (5):
- chd7 (chromodomain helicase DNA binding protein 7): acts upstream of or within, IMP PMID:27418670
- dpysl2b (dihydropyrimidinase like 2b): acts upstream of or within, IMP PMID:35861646
- hdac1 (histone deacetylase 1): acts upstream of or within, IMP PMID:23667588
- neurog1 (neurogenin 1): acts upstream of or within, IMP PMID:17035528
- six1b (SIX homeobox 1b): acts upstream of or within, IMP PMID:17035528

Further genes annotated to more specific terms (12):
- dpysl3 (dihydropyrimidinase like 3)
- her4.2 (hairy-related 4, tandem duplicate 2)
- her4.3 (hairy-related 4, tandem duplicate 3)
- her4.4 (hairy-related 4, tandem duplicate 4)
- her4.5 (hairy-related 4, tandem duplicate 5)
- isl1a (ISL LIM homeobox 1a)
- ngly1 (N-glycanase 1)
- notch1a (notch receptor 1a)
- notch1b (notch receptor 1b)
- sema3d (sema domain, immunoglobulin domain (Ig), short basic domain, secreted, (semaphorin) 3D)
- smn1 (survival of motor neuron 1, telomeric)
- ssbp3a (single stranded DNA binding protein 3a)

Identifier: GO:0048935
Parent terms: is a neuron development; part of peripheral nervous system neuron differentiation
Child terms with annotated genes: peripheral nervous system neuron axonogenesis (12)
